Organism: Homo sapiens
Source: Enrichr library Jensen TISSUES (part 5 of 6)
Set type: genes or proteins expressed in a tissue or cell type
Resource: http://tissues.jensenlab.org/

Genes, continued:
CYP2C8, AR, COX7A2, RIMBP2, CHRNA5, IQGAP2, NKX1-1, ADAM21, CLEC4E, FGFR3, PGM1, ZNF696, SLC25A13, RNASEH2B, SLC35B1, MAP2K5, RPS6KB2, IGF2BP2, GSTO1, CNRIP1, NF1, SCARA5, KY, DUSP4, METRNL,
SLC25A3, MAGEB1, TMEM203, R3HDM1, PRKCG, ZNF784, CACTIN, LIAS, EP400P1, FAAP100, RAB29, EID2, BNIP3L, CDON, MYL12B, ZKSCAN5, KBTBD6, FLACC1, GLMP, MKNK1, TCF4, MST1R, PTGS1, SEZ6L2, CCDC82,
MROH1, FHOD3, CXCL9, TUBE1, B4GALT4, PYROXD1, PTPRB, S100A8, SPTBN2, FBXO32, ZNF580, CCDC3, ABLIM1, PCGF3, FGF5, LAT, C22orf39, L3MBTL3, SNRNP27, MRPL55, RSAD2, COL28A1, AMIGO1, ZNF776, DHRS4L2,
OXSM, CHST11, QTMAN, HINT3, PDLIM3, COQ10A, TTC22, TTLL1, SDF4, TMEM186, AP5M1, PDE6B, MAGED2, CFAP90, SOX18, CDADC1, ADAM17, NT5DC2, POLR1D, ITGB5, TIMELESS, TRAM2, KCNK9, RCCD1, CT47A10,
GALNT18, CREB1, USP14, CT47A8, HOXD1, PDE3B, PCDHB2, SPZ1, RSF1, TNFSF13B, ORM1, ACOT9, SPRTN, FAM167A-AS1, DECR1, ANO10, ATP6V0B, NREP, NKX2-5, EIF3G, UCHL5, CLCA4, NUBP2, DAGLA, RPS6KA3,
RASSF9, USP45, CDK18, UCHL3, PAXX, IPO9, TSPAN5, RSPRY1, ITPKC, ITGA10, SEC16B, UTP14C, SASS6, CCDC167, CFB, LGALSL, CPNE7, RFFL, AGAP4, ADGRF5, CPB2, YDJC, D2HGDH, MYO18B, TYMS,
FAM174C, ZNF624, PSMB4, TDO2, ZNRF1, IL4R, BET1L, THAP10, DAZL, NCLN, SRSF12, RAPGEFL1, RPL15, MRPS25, VASN, OR4C15, PHLPP1, KIN, MTIF3, ZNF445, LDLRAP1, ASB14, AHNAK, FBLN2, BCAR3,
UBASH3A, TNIP3, POLH, ZNF71, MPST, SLC35C1, CDC42SE1, OTUD7A, WDR83, CRYBG3, RBM22, MAPRE3, C9, MAP2K1, MACIR, ADAMTS5, TMOD4, MICAL2, PMP22, FOXRED2, TMOD2, KLHL22, RNF5, ELK3, TRIM2,
DORIP1, AP1B1, ZNF600, WDR76, NRP2, ELAVL1, SUSD4, HIKESHI, DTNB, ZP2, PRRC2B, MRPL22, CBLL1, LMAN2, SDC1, SPRYD3, IGBP1, PUSL1, ADIPOQ, PTPN12, PTN, CCNP, RABIF, KCNJ10, FOXO6,
COL17A1, FANCA, CDCA2, PROKR1, FLRT1, TSGA10, KCNJ8, TAOK1, ARL6IP5, HOPX, SSR3, TF, CPAMD8, JPH4, OPCML, FXYD5, ABTB2, DHX9, NOL7, KCNC3, TASP1, CTNS, POLE4, CCDC157, KLB,
UBE2L3, RPS5, SSBP3, OLFML2A, CDC26, C2CD3, PIN4, ERV3-1, SOX7, ADGRG1, PPFIBP1, FHDC1, KHDRBS3, EGFLAM, DSCR8, CD180, MARCO, FKBP4, HSD3B7, GNRH2, TAF11, CCDC121, TNRC6C, CES4A, RNF126,
SPIN1, HOXB1, HLA-A, NDUFB6, SYNGAP1, ZNF626, COQ6, DAW1, TSPAN2, AGPAT3, TNPO1, RPL3, HLF, TMED1, EFNB2, GPR174, SOX12, CDK3, CRYZL1, WDR3, PRAF2, LMOD1, NBPF12, IFT81, CHCHD3,
PKD1L1-AS1, GUK1, EML1, H2AC20, GTPBP1, GDE1, METTL27, PTGR1, ULK1, DPY19L1, SNAP25, SLC25A40, CT47A1, TTLL12, LRIG3, SPINK2, DCAF17, TSFM, SPHK1, DSEL, KCTD13, SLC25A28, LIMS1, SESTD1, RWDD3,
RASGRF1, GATAD2B, C10orf55, NRN1, PAGR1, MTFR1L, COX20, ZNF341, EXOC6, ZNF681, SCLY, DDO, SPX, GNAT3, ACTL6A, F5H697, ZDHHC20, COL23A1, ABCA3, RNF128, SAP18, INTS4, NAA80, SLC39A1, EIF2AK4,
HTR1E, ZNF700, WFIKKN1, UNC50, CPED1, RAMP1, EXOSC3, KDM5C, RTL3, INTS10, PVRIG, KIF2A, KRT6B, MEGF6, R3HDM4, UQCRFS1, PRDM6, F5H2M6, USF1, FAS, TSPAN1, MRC1, HBG1, PIK3R1, HOXC4,
MAGEA9B, IER3, RAB2B, GPS1, NBPF20, UXT, RTN3, PPIP5K2, NMBR, LCOR, VPS37A, USO1, FN3KRP, COX7A1, PHB1, SEPTIN8, HAND1, PCK2, MRPS5, COPS6, DPP8, EBP, FBXL9P, SLC4A1, KBTBD11,
SARAF, NHLRC2, GTF2H3, PLK3, PCTP, PODN, RREB1, ELL3, GPR137, ADA, DCAF4, NECTIN1, ZNF251, CNTRL, LMBR1L, ATF7, DEPDC5, CSGALNACT1, JAK2, PTMA, FKBP15, EXOC4, SLC25A44, POLR3GL, LIPA,
KRT10-AS1, INPP4B, MFSD6L, TCP11L2, PCDHB13, MAG, SLC6A3, WNT10A, RPRD1A, EPRS1, AZIN2, HNRNPA1L2, GCKR, PLAC9, RYK, HELZ2, CBLN4, ZNF80, ABHD17B, SLC51A, PRRT1, SLCO3A1, ESRP1, ADGRF3, MAGEH1,
HSD3B2, ZDHHC13, PRPH2, THAP12, RIC1, ITGA6, NPTXR, R3HCC1L, ASCC1, ANKS6, FGFR4, TRMT1L, RNF168, CNN1, SLC30A7, FBXO45, HADH, GIMAP8, NAIP, TCIRG1, ZC2HC1C, NDUFS8, SNAPC3, ZNF317, LPCAT4,
TAF10, TNKS2, EPHA1, SUZ12, ZBTB44, AKAP3, RHOBTB2, COBL, CCDC22, GMNN, CDC40, SEMA6D, TNFRSF10C, TMEM9, ARLN, PLP1, TPRN, JUP, ALOX12, EBF1, PLEKHO1, NME4, MYEF2, MAPK4, PGLYRP2,
EN2, REEP2, SOX9, MOCS2, PKD1L1, MACF1, ENPP2, PRND, ZNF671, SPAG5, ERGIC1, EFL1, SYNPO2L, LIPT1, ACSS2, UIMC1, SLITRK3, NPC2, CCDC71, ACTR3, ADNP2, SAR1A, NOS3, CCDC150, HDAC8,
DALRD3, CXADR, FUOM, PTPN2, CYP27A1, CFAP126, TMEM69, PTPMT1, ZSCAN18, GRM3, SLC25A32, FAM222A, SNU13, MAPK13, TOP3A, DNAI7, ANKRD31, CHADL, C11orf96, RAD51, FAM168A, HIGD1B, SMPDL3B, DMKN, ABCB11,
MUSK, DHX30, RIPOR3, MAT2B, HOXA9, CABP5, MYL10, EGLN3, KHDRBS1, CHP2, CHMP6, IARS1, TAS2R13, ZMYND19, UCK1, TXNDC12, CHD7, MPI, EXOC3L1, SIPA1L3, TSPAN8, ITGB6, MRPL19, PLCB4, MRM3,
SLC66A3, SRSF3, RSPO2, TIGD1L2, UBD, MAGEB3, TTK, MT1A, ORMDL1, MCOLN2, SLC10A4, KLF4, EIF4G3, SLC2A4RG, TBX19, WTIP, FBXO7, HS3ST3A1, ADRA2A, TSPY10, C1QBP, BEND7, ATAD3A, GPBP1, CUTA,
RPS6KA4, PIH1D1, TSC1, EVA1B, PIK3CG, C6, PGAP4, TMEM215, FBF1, MAP1LC3B, SLC25A42, HACD3, BET1, TP53INP1, C1ORF134, MRGPRE, CCDC90B, FOXF1, PIK3CD-AS1, ASPN, DAG1, GALNT10, UBXN1, PDGFB, C9orf85,
FAT2, KDELR2, OSGEP, PLAT, ADARB2, DNAJC18, ZNHIT3, RNASEK, RMC1, IRF7, BMPR2, CHST2, FAM86B1, FASTKD3, PSMB6, SGO1, ZNF347, MUC7, EHD3, HS2ST1, PWWP2A, GRAMD4, TGFBR2, BTAF1, DHFR,
GLIPR1L2, LGALS9C, NOTCH3, RHBDL3, KIF23, PNLIPRP3, ASIP, SIX6, USP6NL, FZD7, TMPRSS7, LRRC63, ABHD16A, SAP25, PIGK, PM20D2, TMEM106A, AP2M1, PPID, ZNF785, ANK2, IRGC, RPL36, PRPF31, SELP,
CTRC, CFAP47, PMP2, C4orf46, CRTAP, PCYOX1, ARHGAP21, PIK3R4, USB1, P3H3, CDK9, RNF166, TGIF1, MS4A4A, ATP4B, DUSP3, ARHGAP6, PPP1R3C, TET2, PCSK7, NANOG, CITED2, BAAT, CHCHD1, BCL2,
NPM1, AMPD1, CSRNP3, FXR2, CDR1, MT-ND4, RNF169, TBC1D17, CDH3, ZNF335, ATPAF2, PSMC5, NRARP, ALDH3A1, ZNF521, CABLES1, ZNF469, KCTD18, APBB1IP, TOMM20L, TAF6, EML5, ALG5, CRPPA, RIPOR2,
KICS2, CYP1A1, EIF5A2, MRGPRF, ARHGAP26, USP17L29, RERE, HEPN1, SPCS1, CLP1, SLC6A6, LINC02872, MLF1, ANKRA2, ZNF527, CREB3L3, AFF1, EML4, CA13, RPL32, CFL2, OGDH, MARCHF3, OAF, CLCN4,
UFC1, DZIP1L, DYNLT3, SHF, SYT17, RBAK, SSTR1, RAPGEF4, CASTOR2, GPX1, KIF13A, CLXN, AVPI1, CAVIN4, FGL1, CD302, CNNM4, EGR1, CHGB, CFAP57, CC2D2B, FITM2, FOXG1, GPR61, TRMT112,
AGO3, VDAC1, ADAMTS20, PAPOLG, SLC36A4, GTF2A1, GATA4, ROM1, MTHFS, KIR2DL2, MAGEA10, MAP1A, SACM1L, DOK5, BTBD9, H4C14, CMTM6, MAGEC2, RGS1, ALDH18A1, RAP1GDS1, RRP12, FAM13C, CCL15-CCL14, NKX6-1,
CCDC144A, MTO1, CCNI, ZNF334, NELFCD, UFD1, FBN2, PLCXD2, PSMA6, OSBPL8, OLIG2, ZFP14, RIMBP3B, CELSR3, NAE1, CCDC134, SLF2, SOST, SLC52A3, SLC25A45, PLAAT4, ZNF75A, WIZ, POM121L7P, ACRV1,
GLT6D1, PPY, RAD1, POTEM, GUCA1B, PAFAH1B2, FAM120B, TYMSOS, ANHX, COG6, TTC39A, S1PR1, PTGES3L-AARSD1, GARS1, ADGRB3, TMEM170A, S100A16, TMEM91, DBNDD2, SBF1, SLC30A6, EXOC8, SUGP2, HIBADH, CCT7,
HMGN3, DDX50, SEMA6A, ANKMY1, CHML, ADGRL1, TCEANC, SCGB2A2, CALCRL, CDK4, IGF1R, PLEKHA4, PLAGL2, STARD3, SPDYE3, PIGG, IQCK, CIRBP, ENTPD5, ANKHD1, LIN52, HSD11B1L, FAM194C, SEMA3D, QSOX2,
HNRNPA1, CWF19L2, KRT72, POLM, BST2, LRRC74A, DOP1A, EBNA1BP2, FTO, CT45A6, RALA, PLA2G7, ZPBP2, GOPC, CLDN5, TAS2R50, DEFB134, TADA1, DDX41, MLEC, ENKUR, ASB1, H3-3A, FITM1, QTRT1,
LUC7L2, SMARCD1, TMF1, PGM3, ANKRD7, KRT3, BEND5, ODAD2, FLII, TBCA, ZMYND10, MYORG, PEX11G, SMIM20, CYGB, SUMO4, GLRA4, LRP1, NEUROG3, BTNL2, KCNK1, SLC2A2, SNAPIN, CNBD2, PAK4,
APOBEC3B, BCAS2, TRPC3, GSPT1, ACSM6, REEP4, HMGCS1, ORMDL2, LTA4H, BAG6, TNRC6B, TNFRSF12A, FBXW9, HSPA6, CSNK2B, CRB2, FOXD4L3, LNPEP, FASLG, VARS1, CCDC78, SHISA2, SVEP1, SCML2, PARP11,
CACNA1E, SLC25A34, CDCA5, ZNF41, RING1, MOB1A, GIMAP5, NEK11, RPS26, METTL5, RBM7, FAM110A, JPT2, HMGXB3, FBXW10B, CSDC2, PTCHD4, DDX11, PSMC3IP, ICE1, IL33, ZMYND12, F13B, ZKSCAN1, NHERF1,
PDE4A, MERTK, AAMDC, ATP6V1C1, KXD1, OR8K3, ZNF534, MRPL17, CRABP1, SIRPA, H1-7, DEFB119, PNKD, HSFX2, RNF41, KRT4, LDHA, SLC31A1, TRPV6, LARP7, OSBP2, FAM13B, UBA7, ZNF428, GAGE2C,
RXRG, ASTE1, C1orf35, XXYLT1, COQ3, B3GNT7, TEX264, TACSTD2, YS045, PPP1R26, SHKBP1, ACAP2, LINGO2, SHOC1, UGT8, ZFAND5, VPS18, KAT8, CCDC152, ZNHIT2, DQX1, PPP3R2, FNDC3B, ARSK, AP3D1,
ARCN1, ANXA5, CSAD, NMT2, GGTLC3, CCDC77, TSC22D4, CCNB1, SLC6A20, TMEM70, HDDC3, HDAC9, OR51I2, FYB1, RINT1, CHCHD5, DNAJC27, YTHDC1, SIDT2, GOLM2, SMAD2, MCRIP2, RAB11FIP4, ABCC6, METTL21A,
NAB2, C19orf33, MRPS34, BRME1, AKR7A3, CUL4B, SEPTIN12, ZNF121, IDH3B, LATS1, RELA, RARRES2, MED26, SRA1, DNAAF6, STEAP4, GABRR2, ANKIB1, TLN2, NPFF, MTG1, INSM2, PSMD12, WFDC3, BLNK,
CT45A5, ISYNA1, MS4A1, TMEM41B, STKLD1, ACVR1B, DDX43, MED14, MTDH, AMOTL1, TAS2R4, F10, GJC2, IL1A, PMF1, SLC17A7, TAP1, PDS5A, SNRPA, LMNB1, CCDC69, POM121, REC114, DYNLT1, CHPT1,
KLF1, GNG10, GJB6, REG3G, VRK3, ZNF23, VTA1, CCDC59, CLPTM1, EPB41L1, AGAP5, PPARGC1A, RBM34, LTBP2, SMARCC2, ZFTRAF1, NIBAN1, SLC38A4, PPM1A, SMN2, GRK4, UBE2G1, DKK1, NUP88, RBBP8NL,
VPS4A, SH3D19, B3GAT3, RBM8A, ZNF106, CNTFR, ARGLU1, ALKBH5, SDHA, H7BYB4, SLC30A4, CIAO2B, CIT, EIF4H, SFTPC, RRAD, RCL1, EMD, WARS1, CPAP, ORC2, PRRC2C, MGST1, CDK16, CACNG6,
MISO1, PCBP4, GPER1, ALKBH6, HAUS7, PLPBP, PTOV1, CBR4, TRAF5, H7C1X1, PLEKHO2, WDFY2, EFCAB13, BANK1, MESP2, ZNF138, PER2, TMEM115, PLEKHA1, CRISPLD1, ELF3, USP7, ARHGEF28, DLX3, SLC43A2,
CHMP5, LETM2, KDM6A, ARPC5L, AMFR, RFX1, KLF14, GPR31, ADGRL4, DLD, SIGLEC1, NEDD4L, THSD7B, APOA2, BCOR, FAN1, PKLR, SOX1, ARL1, NPB, ENTR1, CPTP, SCO1, CIROZ, PGR,
PRADC1, VLDLR, EIF3I, GNRH1, FBXL20, EIF1, PLEKHG5, KCNK15, ZNF257, BHLHA9, DMRTB1, CDC42EP5, ZNF143, PAQR6, SH3RF3, RPGR, DHRSX, TRPM4, HERC2, FKBP1C, KLHL10, RAB5C, ADAMTS3, HPS6, JOSD1,
ZNF655, WNT5A, GMEB2, RPS27L, TXNDC17, ELAVL4, TUBGCP4, NLRP10, SENP3, TRERF1, KIT, DAB1, NFKBID, EAF2, STT3B, RPL8, TTPA, PDE9A, UCP1, UNC5C, CREG1, APRT, CTRL, MAPKAPK3, KCTD7,
LINGO4, ZNF239, ZSWIM1, TMCO1, ZNF548, GPM6B, MTUS1, MOGAT2, POTEB, IARS2, MYBPC1, MYCT1, SLC35A2, FGFBP3, PRKAR2B, GLT1D1, MEPCE, SOX15, FBXW10, TXLNB, CYP11A1, PLPP6, GTPBP4, NBEAL1, CEMIP2,
COX6B1, ZNF665, PITPNB, MPC2, CERS5, MT-CYB, ART5, PAF1, SMIM29, CTR9, PGGHG, ZNF226, SPECC1L, TRIM21, ASCC3, CRISPLD2, CAPN14, ZNF587B, CLDN11, GMFB, ADH1B, IER5, MPV17, DLX6, SH3BP5L,
FLI1, CFAP53, IL17C, MYH13, CTC1, CEP85L, GCLC, PEX10, EFHD2, BMPER, DENND6B, NDUFAF8, PLS3, CCDC42, ACSL3, EXTL1, KLHDC3, PLPPR2, PCDH11X, AC145205, ADO, ZNF787, RIC8B, SEC16A, FAM216A,
SLC9A4, MFHAS1, TP53I11, MFF, OR1S1, RABGAP1L, SLC17A3, PTPN21, VSIG8, TIRAP, DEPDC1, OR4N2, NLRP7, CD8B, MON1B, LYNX1, MSRB2, SAA1, ZSCAN30, AGGF1, RPSA2, RMND5A, CACNA2D1, PPP6R1, PEX26,
BBS1, SPTLC3, FKBP8, RHOB, SERPINA4, BNC2, CTTNBP2NL, VSIG10L, EDC4, ZNF614, PFDN5, SLC25A27, TRA2A, AMPD2, SLC25A10, H4C1, CXCR6, KCTD1, BTN2A1, A4D1Z2, SLC25A36, TMEM263, TTC31, LOC100132247, PPIF,
SFXN3, MAP6, OR8D1, PCDH11Y, ZC3H18, CHORDC1, VSTM2A, WDR55, FGD1, RSL24D1, ATG12, VWA8, MBL2, CKAP2, COX15, AGPS, SUPV3L1, IVD, PTPN6, DHX34, CYP2C19, TAF5L, GPX3, FGF8, PAX4,
ZNF28, DUSP16, RAB1A, RAB14, XPR1, CRAMP1, CDS2, EDEM1, C19orf38, LURAP1, STK4, SAXO1, FXYD1, HLA-G, EXOSC8, LMO3, JAGN1, PIAS1, CNN2, EPHA6, ABCC9, GNS, CWC22, PELP1, PRKAR1A,
CCDC8, PLEK2, UNC5B, PEA15, CCR2, CTBS, UQCC3, CFAP298, PHRF1, TSBP1, DHRS11, STYXL2, H0Y5Z1, ZNF517, ESPL1, GAS6, ADD3, PARG, OR5T3, EHF, IGSF1, CIAO1, TBC1D32, TBC1D3F, ANKRD44,
FARSB, ARRDC2, DDA1, RAF1, CNN3, PCM1, SPATA7, DBX2, RUFY3, PTPN9, LOC101060101, SENP7, TRAPPC6B, IL6ST, TRNT1, EPB41L2, B4DLE8, KIF22, TWIST1, PDE6D, GORASP2, C4orf36, HSP90AB1, RTCA, TLR4,
DAPP1, RFTN1, NSFL1C, KIAA1671, FER, NKX3-2, FAM124A, LOC100653515, RGS12, ACP5, EDEM3, MYT1, YY1, CNIH2, ABHD10, CSH1, HIF1AN, TECPR1, CCDC18, CFAP52, FADS3, PHLPP2, SELPLG, CFAP263, MTG2,
COX11, TGFB2, OXT, COPS8, NAGPA, LUZP4, PITPNM3, FSTL5, GOLGA6B, RANBP2, BATF, ZNF717, REL, ANXA13, BTF3, TOMM5, AFP, RCC2, HSPA1L, CREB3L1, AGO4, DTNA, NDUFAF3, AP4M1, BCS1L,
SMYD4, TMEM67, SF3B1, AKIP1, EFHD1, ADORA1, P2RX4, ZNF703, PRKAG1, APOH, PRKN, METTL8, B2M, EZH1, SLC30A3, TANK, RNF135, MAGEB4, NHERF2, EMP2, EIF2B5, UBXN2A, RNASE7, GNAO1, RBPJL,
PATE4, GOLGA7B, TBL2, ZC3H15, GRIN3A, S100A1, PPM1M, ST8SIA1, ZIM3, C16orf89, SPPL2A, FAM21D, ABCA9, FMO5, MRPS6, PRDM15, RBIS, SYNJ1, SAP30, ACY1, SLC24A4, ANKUB1, COMTD1, SH2D3C, TAF1L,
KCNAB3, SERPINA3, PHF12, LCAT, FYCO1, HYCC1, RNASE1, RFLNA, PGBD3, KLK15, PIGP, BUB3, CEMP1, ANAPC5, H2BC9, DDX23, TUBB6, RNF144A, SMG9, FKBP11, TPM4, PLPPR3, TTLL11, LRRC31, CSNK1G2,
TXNL1, PDHA2, AKAP11, RPL35, CRIP1, AGBL3, STK31, SSPN, PBDC1, SYNGR1, ARRB2, IGF2R, AMD1, ERVFRD-1, RBL2, HPS4, SLC19A3, WFIKKN2, MRPL58, REXO1L11P, GPR87, SPEG, LDB3, NOC4L, VEZT,
ZNF543, PGLYRP1, ZP3, RHBDF1, EHHADH, ADAR, UROC1, CTSB, ZNF799, RAB3A, SLC10A1, VASH1, PPP3CB, CD37, GOLGA6C, ARHGAP28, H4C13, ATF4, ZCCHC14, ZNF782, CNOT1, LEPR, TBXT, C1orf159, HERC3,
C1orf52, BCL2L15, CPEB4, TFPI, COG4, USP17L21, ABCA12, TRIP10, MARK4, APIP, MED30, TBCC, LOC400891, SCP2, TMED9, C1QTNF3, UTP18, TTLL13, PLEKHD1, DISP1, GIGYF1, EIF1AX, DDX46, ATP6V0D2, PTGR3,
MAGEA4, CRYBB2, RMDN3, TP53AIP1, KEAP1, MORC4, ATP6AP1, CHL1, PMVK, PTPRM, C8orf34, PPP1R37, NT5C1B, GTSF1, COPS3, SLA, ADAM12, PPP1R35, ELMOD1, REV1, FAXC, HNRNPR, PPP1CC, PCDHB12, TFEB,
ADSS2, ARL4D, PRXL2B, SLC25A4, KRT6C, MIER3, SC5D, PLCL2, GLRX5, SRP72, FH, DNAH2, DELE1, SWSAP1, WDR59, LOC729974, RPS19, TCAIM, CCNYL1, CHCHD4, CAMK2A, BMERB1, HEXA, TRAF3IP3, CCDC61,
EPG5, ATP5F1C, ATXN7L2, TPBG, LGI1, CEP57, STK32C, FANCD2, ZNF385C, ARID5A, IGSF10, FAM216B, GPN1, RCAN1, DMRTA1, DPH2, ZSCAN29, RPAIN, SHC2, SLC9A5, PFAS, P2RY6, MAP2, ZNF322, KIF2B,
FAM27D1, RTN4RL1, ARFGEF2, MTPN, GNPDA2, PARP1, OR11A1, PIR, FCRLB, SPIN3, ARSF, WNT11, ANGPTL5, LRCH3, GLO1, PLXNA2, GARNL3, RGS5, SMIM14, LRRC4B, CCDC86, CCDC93, KPTN, RBFOX1, EBAG9,
CKAP5, PLOD2, ATP1A4, MGAT4C, FLYWCH2, ZNF32, MED22, ZNF14, PTPN1, CCNT1, PTPRG, KCTD10, H3BPU6, CLCN3, SEMA4F, CNNM1, PAPSS1, DMTN, DTD1, PTEN, H2AB2, GPR15, ITGB3BP, PDE4D, NAA10,
EIF4E1B, SOX10, NCKIPSD, NKX2-6, SP4, CHAF1B, LGR5, NOL12, SARM1, ENTREP1, DHCR24, C9J6S1, WASF1, CCDC120, ACO1, SIX5, HAPLN1, ZFPM1, OSGIN1, ZUP1, EEF1A2, GGCT, TMEM260, NCF4, TTC7B,
SOX6, NEURL4, TRIM25, ITCH, ZCCHC4, CEP350, NSMCE2, FAM209B, ARHGDIG, HSD17B4, NEMP1, ANKRD16, PPM1D, TTC1, DNMBP, GLS, MAMDC2, GRAMD2B, THYN1, BSG, OR51B6, CXCR1, NUP210, COL6A3, UBE2A,
ZNF839, RNF19A, HS3ST3B1, TNFRSF21, HBS1L, HPSE, RNASE2, CHRNA7, ETNK2, C19orf25, STK40, STX17, SYNGR2, POP5, CLEC4A, DENND2B, NATD1, SHE, PPM1B, HMX1, PACSIN3, IRF8, HACL1, PFKP, SEMA7A,
TYSND1, ABHD3, CSTB, POLDIP3, DBX1, SYNE3, ARL16, MYDGF, H3C10, CCSER1, SLC35D4, KCTD3, UBXN10, TBC1D3, RAB20, DEFA3, RNF14, TMEM268, RPLP0, OAS2, ANGPTL2, CD163L1, DUSP15, HM13, JHY,
TBC1D8B, P2RY14, DZIP1, CAPRIN2, TCP1, KCNQ1, EVI2A, PIGM, RORA, SLC4A8, SHD, ARFGEF3, PLEKHA7, GALNT7, NIPSNAP3B, TMEM89, C5orf47, GEMIN6, TXNDC8, CAPS, ATG4C, PUM2, GAB4, ZNF391, SPANXC,
OVGP1, TRMU, C3orf18, COX8A, PBX1, MPZL1, ZNF771, FAH, ATP5F1A, RASSF5, LAMP2, SPRYD4, CACFD1, ADAMTSL2, ENPP3, BRD9, SMARCA5, MIPOL1, OCEL1, SFSWAP, NIBAN2, GTF2H2, YEATS2, STK35, NFIA,
SMG1, UBN1, TSPY4, C14orf132, RAB19, NANP, RPS27A, MSANTD3, CHPF, ABCG5, HSBP1L1, TRHDE, DBF4, FAM107B, ADGRE2, UTP6, CXorf66, PRSS37, CHMP4A, TEX13B, RNASEK-C17orf49, LOC101060440, ZNF709, DPF3, Q5VZ43,
ACP6, PABPC1L2B, HBA1, FNDC1, MSTO1, YIPF6, PHKG1, EPB41L5, ERRFI1, GNPDA1, IHH, ITGAV, PSKH1, PRR16, STON2, FERMT2, EWSR1, TBCD, TRAPPC4, GRIPAP1, CARNMT1, TGFB3, KRT12, H1-1, TPRA1,
ZNF184, GADD45GIP1, NFKB1, MCM5, GART, AP1S2, UBE2J2, SGSM3, RPA3, RPL24, HNRNPUL2, DMAC1, RAD23A, PSME3IP1, LAMB1, NLGN3, MAN1A1, TRIB2, SLC26A8, AP2B1, TESPA1, CNTNAP4, ZFR, CDC42EP3, TAB3,
BMPR1A, CAMLG, COX17, LMAN2L, PURA, USP20, SSB, TMEM51, AHSP, PEG10, ATP7B, MORF4L1, BOD1L1, PABPN1, SNAI1, KCNAB1, CNOT8, FNDC3A, CCDC138, NRXN2, PNMA6A, MAN2C1, BEX5, ZRSR2P1, PPP2R2B,
PEX1, GLRA1, ACTA1, KRT38, ZKSCAN8, SACK1B, PAX8, TBC1D9B, PMCH, GFRA1, NPY1R, LRCH2, PYCARD, ATXN2, OR2AK2, HELLS, CLEC10A, TCF15, MMS19, SCAF4, ELP1, QNG1, LTBP3, IRX5, CHCHD2,
ZNF396, ZNF551, CCDC13, TPST1, CCDC142, B4DH84, ACTR6, WASF2, PDXP, ASAP3, PHAF1, LMF2, SHANK1, KRT14, MAIP1, MBOAT1, TYRO3, TRANK1, BCAP31, PCGF5, GSTP1, TMED4, ZNF43, ZBTB20, PNPLA3,
SMARCC1, OR2M4, OGT, DKK2, APMAP, FRG2, DNPEP, SSH1, RALY, RNF213, ERBB4, GRID2IP, WSB2, GAS2L1, LSM1, B3GALT5, LSMEM1, FRMD6, MGAT3, DLG1, ESYT2, TUBG2, KLHL41, SPACA9, H2AC21,
LBX1, PPP2CB, TARDBP, PET117, PEX11B, TUBA1C, PLLP, FHIP1A, RAC2, ADCY8, ACER1, GPR6, MDM4, NUP188, FZD8, SPATA6, HMSD, ARSJ, TXNDC15, SDC3, CHRD, CFAP69, ORM2, C6orf62, DBR1,
NACC1, HDAC1, SNAP29, HNMT, LARGE1, GPR75, DPEP1, DFFA, MEPE, ZMPSTE24, CENPBD1P, OLFML3, NWD1, URB2, TAF1A, EVI5L, ACOT1, DDX19B, EXOSC2, MYLIP, SEC61G, FAM221B, POPDC1, CTF1, GOSR1,
KCNH3, ODF1, CPN1, MOB1B, ACAD9, HTR1A, C3orf70, ZDHHC6, CNTN6, KCNT2, CEP290, ROBO1, PLXNA1, IQSEC2, CTNNAL1, CFAP74, PSKH2, CYB5A, SERPINB6, L2HGDH, PDE2A, TBC1D12, HINFP, CXXC5, PIGT,
SOCS7, MYO1B, GINM1, CTHRC1, CLTA, ATG3, TRUB1, ABHD6, MBD5, GPR155, LINC01555, ZDHHC3, DNAJB1, LHX9, AOX1, NXPH1, DENND6A, C1RL, EMP1, MUC4, WWP2, TRDN, RELN, TRMT6, RNPC3,
DUOX1, VIT, KCNC4, TMEM78, EEF1AKMT2, FAM184B, AHI1, DRG1, GOSR2, BEND4, CERS1, BZW2, TMEM225, SMAD7, OSBPL2, LRRC52, RSPH1, ITGA7, FREM3, DCAF4L1, NAXE, ELOVL5, ARID5B, MSRB3, GRIN2D,
FAM227B, SLC38A6, CLN6, NDUFA2, AASDH, KATNB1, SF3B5, MED6, ERMN, PRDM8, EBF2, LEFTY2, SLC9B2, MBTD1, BBS9, PRSS23, WDR86, ABHD15, ALAS2, CEBPB, SSTR3, GALK1, DPP6, TRAPPC5, BCKDHA,
ZFP1, SIKE1, TAPBP, RXRA, RPP38, ADRA1B, IL12B, MLLT11, ING5, ELF2, STARD4, DIRC3, IMMP1L, NAA50, ARL6, TBKBP1, CPSF6, HIPK1, BNC1, RFX5, GOLGB1, C5orf22, ACTRT2, TMEM184C, LYRM4,
LHX5, COPRS, EPHB6, KLF10, PKIA, DKKL1, DYRK1A, HLA-E, CCDC40, RRAGC, KCNA2, NFKBIA, ATP5ME, RIMS4, OXSR1, BTNL9, PMS1, FMR1NB, TLE5, NEK1, HDAC10, LYZL2, C1GALT1C1, TSPAN7, KRT17,
NDUFV3, NAA16, PSTK, DEXI, AMTN, SAXO5, SMIM15, ACTN1, ZNF233, WHRN, CPA2, ZNF823, CCDC80, RBFA, CELSR2, IGFL2, CCDC74A, CCDC9B, ZC3H11D, RECQL, TPR, TCHH, ITGAE, ZNF738, LMF1,
TMCC3, TRIM9, CPEB2, STRBP, GLA, CDNF, WRAP73, PIPOX, CHURC1-FNTB, SHLD2, OCSTAMP, BSN, INO80C, SAMD3, H2BC6, FOXO4, CLSPN, SNX22, TTC7A, ZNF658, TMT1B, MMP21, HOXD8, FAM178B, KCNE4,
NNT, NPIPA3, AIG1, ASXL1, CTAGE8, DUSP11, CUX1, ELMO2, ESF1, CLK1, OLR1, SPATA32, TEDDM1, KIF18A, DRC2, GTF2B, ARHGAP40, SYT7, ANKH, SEC62, MDK, SLC2A6, MSH3, LRP10, C17orf78,
LSG1, GTPBP10, ESRRA, AFG3L2, MTMR14, MBD4, CRTC2, ASXL2, PGC, PABIR2, EPS15L1, PKDCC, YA011, FADD, HSD17B7, DNAH8, LRIF1, C19orf44, HYI, RNF216, EHD1, CDH5, LDLR, PUM3, KLRC3,
LAD1, TSLIG3A, MAP1LC3A, ATG10, AQR, AP2A2, TSPAN13, PPP5D1P, WDR45B, CBR3, RPAP2, MCM8, COP1, SMCHD1, KCNMB1, IGF2BP2-AS1, TBC1D2, VGLL3, HIPK3, NCAPG, MEF2A, EXD3, CITED4, LHFPL4, TNFAIP1,
NINJ1, MARK3, ZNF563, TXNL4B, MYBL2, CCNG2, PRG4, ZNF714, CRIP2, HMGCLL1, CCDC148, JUNB, ZNF264, PUS1, EREG, TRA2B, EMC10, DIMT1, ADSL, KLHL21, STPG4, ZNF544, DR1, H2AP, TNFAIP8,
OR1E1, PSMD3, RCOR3, TAC4, FRYL, FAM76B, SLAMF7, ZNF69, FLT1, PLVAP, GPRIN2, ARFIP2, DOC2A, COA1, SNRNP25, PAM, MRPL20, OR51Q1, VPS51, CCNG1, FEZ1, MMP19, GPR78, ARHGAP15, TREX1,
UBALD2, U2SURP, HPS1, ZNF276, PLXNA3, FAM219B, KLF17, SMG6, GATA6, ZNF436, GLTP, NCKAP5, ZNF473, FSCN1, MRPL12, PRPF19, IL5, SLC25A47, CTDNEP1, HOXD10, KLHL11, CHMP2B, LIN7A, OAZ3, MRGBP,
STN1, FAM81B, RNF185, SURF4, RNF121, GDAP1L1, CENPP, FASN, RDH14, ATP10D, SPINK1, NCF2, CYLD, RMI2, RCC1, ZNF710, SCAMP4, RNF152, RDH5, PRSS16, RHAG, SCRG1, RAB3GAP1, ANKRD29, TBCB,
TRIM58, PLEKHM3, P3H1, ZNF567, TNIP1, PCDH9, WDR75, FASTKD1, C16orf78, OGA, ZFPM2, PKN3, ATN1, YK019, YWHAQ, CT45A1, GPRASP3, ZNF227, TRIM22, NPM2, FNDC4, ERBB3, IFITM3, SART3, HMGA1,
PSMB5, ZNF746, RASA1, MYBBP1A, NLRP8, CLMN, ZNF385A, XIRP1, CNTNAP1, DRGX, GRK5, HSPBP1, GZMA, ACAD8, ARHGEF40, VPS13A, CCDC28B, RGCC, COL4A6, PPP1R42, KRT35, EGLN1, FGD4, VAMP4, DEPP1,
TNPO3, NT5C2, EIF2D, MLYCD, PLCB3, EMID1, BKGD, GANC, ZNF561, LRRC38, MANBAL, PLXNB2, NUAK1, ANXA2, ZNF160, HSPA5, PRDX5, PPP2R3B, NUCB2, BMP5, SLC2A5, HIRIP3, TMEM81, VPS9D1, CCSER2,
HRG, SELENOM, SNAPC5, LRRFIP1, ATP13A3, SEMG1, RNF13, MNDA, COMMD8, PPCDC, ETV3, TSPY3, ARIH2OS, DBH, EME2, CD3D, SPDEF, SDHAF3, CEP57L1, SKP2, AMPD3, SYAP1, GAS2L2, ICMT, CCDC146,
SNRNP200, INF2, COMMD10, HSPB1, UQCRQ, KMT5B, MBP, RHPN2, CLEC14A, PA2G4, SRGAP3, ZNF880, BCAS4, SPR, PHF2, MICU1, PSMD9, TIMM17B, CAD, RGPD4, LPAR2, NSD1, NAA35, DENND5A, EPHX2

Gene set: Ovary
